Gene set: BIOCARTA_G2_PATHWAY
Species: Homo sapiens
Database: MSigDB 2026.2.Hs, BioCarta pathways
Description: Cell Cycle: G2/M Checkpoint. The G2/M DNA damage checkpoint prevents the cell from entering mitosis (M phase) if the genome is damaged. The Cdc2-cyclin B kinase is pivotal in regulating this transition. During G2 phase, Cdc2 is maintained in an inactive state by the kinases Wee1 and Mt1. As cells approach M phase, the phosphatase Cdc25 is activated, perhaps by the polo-kinase Pik1. Cdc25 then activates Cdc2, establishing a feedback amplification loop that efficiently drives the cell into mitosis. DNA damage activates the DNA-PK/ATM/ATR kinases, initiating two parallel cascades that inactivate Cdc2-cyclin B. The first cascade rapidly inhibits progression into mitosis: the CHK kinases phosphorylate and inactivate Cdc25, which can no longer activate Cdc2. The second cascade is slower. Phosphorylation of p53 dissociates it from MDM2, activating its DNA binding activity. Acetylation by p300/PCAF further activates its transcriptional activity. The genes that are turned on by p53 constitute effectors of this second cascade. They include 14-3-3s, which binds to the phosphorylated Cdc2-cyclin B kinase and exports it from the nucleus; GADD45, which apparently binds to and dissociates the Cdc2-cyclin B kinase; and p21Cip1, an inhibitor of a subset of the cyclin-dependent kinases including Cdc2 (CDK1).

Members (24):
- ATM (ATM serine/threonine kinase)
- ATR (ATR checkpoint kinase)
- BRCA1 (BRCA1 DNA repair associated)
- CCNB1 (cyclin B1)
- CDC25A (cell division cycle 25A)
- CDC25B (cell division cycle 25B)
- CDC25C (cell division cycle 25C)
- CDC34 (cell division cycle 34, ubiquitin conjugating enzyme)
- CDK1 (cyclin dependent kinase 1)
- CDKN1A (cyclin dependent kinase inhibitor 1A)
- CDKN2D (cyclin dependent kinase inhibitor 2D)
- CHEK1 (checkpoint kinase 1)
- CHEK2 (checkpoint kinase 2)
- EP300 (EP300 lysine acetyltransferase)
- GADD45A (growth arrest and DNA damage inducible alpha)
- MDM2 (MDM2 proto-oncogene)
- MYT1 (myelin transcription factor 1)
- PLK1 (polo like kinase 1)
- PRKDC (protein kinase, DNA-activated, catalytic subunit)
- RPS6KA1 (ribosomal protein S6 kinase A1)
- TP53 (tumor protein p53)
- WEE1 (WEE1 G2 checkpoint kinase)
- YWHAH (tyrosine 3-monooxygenase/tryptophan 5-monooxygenase activation protein eta)
- YWHAQ (tyrosine 3-monooxygenase/tryptophan 5-monooxygenase activation protein theta)
